Transcription factor: PAX8 (paired box 8)
Species: Homo sapiens
Database: ChEA3 tissue library, cervix
Content: genes co-expressed with the factor in samples of this tissue

Co-expressed genes (299):
KIAA1549L, ANXA8L1, CCND2, SMURF2, CXorf49, CXorf49B, MAL2, CDH1, LINC00431, FOXD1, GJB5, ANO1, CALM1, NLRP3P1, EHHADH, GJB6, SCEL, ZNF625, CLCA3P, TMEM265, FHOD3, IVL, FOXA2, ZNF699, ZNF525,
ABTB3, SH3BP1, ANXA8, SMOC2, ZNF415, SYT16, COCH, ENTPD3, ZNF718, CT62, ERVMER34-1, BMS1P10, CSNK1A1, GRHL2, FGF11, RNASE7, THSD1, ZNF256, CTNNBIP1, TFCP2L1, CREB1, PTPN20, PRSS8, TUBBP5, AFAP1L2,
EHBP1, FABP5P7, ZNF702P, RAPGEF3, PRSS3, HOXA1, CARD11, OVCH2, DGKA, MALL, RCAN3, GPR15LG, CERS6, RIPK4, CYP4F11, RPL7L1P1, HSD17B3, BLCAP, HAS2, ANKRD6, ZNF649, RAB27B, ABLIM3, PRIMA1, FAM110A,
ANKEF1, HOXA3, MGAT2, USP31, NGFR, RP11-618P13.1, UGT1A6, OVOL1, RP11-794P6.2, MICAL2, KRT6A, SMURF1, FAM91A1, ASB2, GALNT18, STX6, MAX, PCDHA12, MED27, ZNF410, RP11-423H2.1, NALCN, EHF, CSNK2A1, EPB41L5,
GJB4, HOMER2, FRMD4A, FLG, ANKRD40, YAP1, COL17A1, C3orf38, RAMP2, ALDH1A3, GNPNAT1, MOCS1, TACR2, RP11-255H23.2, AC027612.6, AF131215.1, WNT7A, AL590763.16, ARL2BP, MNAT1, SOX15, IRX4, NMNAT2, ITGA6, PLEKHG4B,
SPIN4, SLC6A17, ATP10D, MAP9, C1orf116, WFDC2, PLPPR5, KCNS1, ZNF883, CNTNAP3P2, GCNT1, GOLT1A, STARD13, OR5E1P, P2RY1, CDC50B, ZNF137P, CTD-2583A14.9, CST6, SERPINB7, GAS6, CAV1, SERPINA5, SLC2A9, PLD5,
AMOTL1, PPP4R4, NXPH3, RP11-27I1.4, PHYHIPL, TTC6, LRATD2, MARK1, NAV3, ELK3, SPATA20P1, ZNF845, ETNK2, TJP2, KLF7, DLL1, IRF6, PSMF1, SH3BGRL2, CAV2, ESRP1, CRYBG1, GALNT14, VWA2, CDH3,
OVOL2, RP11-402P6.13, HCG4, RP11-146B14.1, TP63, RP13-461N9.2, PGAP4, HMGN2P36, HOXA9, EDARADD, BNC1, GPN1, EPHA1, ARK2N, CSNK2A3, KLF7P1, SYNJ2BP-COX16, DPY19L4, SPTLC1P1, APCDD1L, TMEM256-PLSCR3, ADIRF, C6orf47, PCGF3, MACC1,
NBPF3, SMC1B, TTC5, GJB3, NT5C1B, RP11-402P6.9, GALNT3, INPP4B, WDR89, RUNX2, JAG1, RP11-453E17.3, ZNF140, OR10Y1P, ZDHHC20, ZNF569, CDC42EP3, P2RY2, TMEM191A, KRTAP2-3, RAET1L, PER3, AC098826.5, PRKAG2, KDF1,
PTHLH, RAB19, SOCS2, SYNJ2BP, FAM111A, KIAA0040, EPCAM, SMAD1, AP003419.11, LRRC8C, HOXB4, NTF4, ZNF658, BMAL2, NPNT, FSIP1, ZNF462, SPINT1, ANKRD20A2P, STON2, GPR176, ARHGAP29, KCNQ5, RP11-204M4.2, ASIC2,
CRISPLD1, DENND6A, ZFP90, CA10, CCND1, KCTD11, PEAR1, SAA1, ZFP92, NCK2, MYADM, RASAL2, OR1H1P, ANKRD65, RP11-1223D19.2, FRMD6, LRRC8B, HDAC9, SGMS2, YTHDF3, PRELID2, TMED7-TICAM2, HOXA4, ATL3, LMCD1,
NKX1-2, HNRNPA1P62, HNRNPA1P57, CGB7, PYGB, RP11-15H20.8, NPBWR1, IFNWP19, MTERF1, RIOX1, GOLGA7B, INPP5A, INSYN2B, GJB2, ALCAM, RP11-1277A3.2, HMGN2P8, TACSTD2, F3, IFT70A, PXN, SLFN13, RAPGEF5, CAB39
